Organism: Homo sapiens
Source: Enrichr library PheWeb 2019
Set type: genes mapped to variants associated with a trait
Resource: http://pheweb.sph.umich.edu/

Genes (20):
CLEC3A, DLGAP2, DNAJA2, DOK5, FOXR1, ITFG1, JARID2, KCNS3, MAK16, MALRD1, NETO2, NXPH1, PHKB, PHLDA1, POFUT3, RFPL4B, SERPINA4, SERPINA5, TAC1, TTI2

Gene list: Supraventricular premature beats
